Organism: Homo sapiens
Source: Probes & Drugs

Targets (4):
- ACHE (acetylcholinesterase (Yt blood group)): biochemical pActivity 4.75
- BCHE (butyrylcholinesterase): covalent; biochemical pActivity 5.02
- MAOA (monoamine oxidase A): biochemical pActivity 4.45
- MAOB (monoamine oxidase B): biochemical pActivity 5.01

Compound: PD168466
